Organism: Homo sapiens
Source: Enrichr library Rare Diseases AutoRIF ARCHS4 Predictions
Set type: genes associated with a disease
Resource: https://amp.pharm.mssm.edu/geneshot/

Genes (200):
A1CF, A2M, ABCB11, ABCB4, ABCC2, ABCC6, ABCC6P1, ABCD1, ABCG5, ABCG8, ABTB2, ACIN1, ACSM2A, ACSM2B, ACSM5, ACSS3, ADH1A, ADH4, ADH6, ADIPOR2, AFM, AGFG2, AGT, AGXT, AHSG,
AKR1C4, ALB, ALDH3A2, ALDH4A1, AMBP, AMBRA1, AMDHD1, ANG, ANGPTL3, AOX1, APOA2, APOA5, APOB, APOC1, APOC3, APOC4-APOC2, APOH, ARFGEF2, ARG1, ARHGEF10L, ARHGEF11, ASGR1, ASGR2, ATRN, BAAT,
BHMT2, C2, C4A, C4B, C4BPA, C4B_2, C6, C8A, C8B, C9, CERS2, CFB, CFH, CFHR2, CFHR4, CFHR5, CFI, CNOT1, CP, CPB2, CTNND1, CYP2C8, CYP2C9, CYP2D6, CYP2E1,
CYP4A11, DOT1L, DPYS, ECHDC2, EHHADH, ENTPD5, EPHX1, ERBB3, F11, F13B, F2, F5, F7, F9, FGA, FGB, FGG, FGL1, FMO5, FTCD, G6PC1, GAK, GCKR, GJB1, GLUD1,
GLYATL1, H6PD, HABP2, HAO1, HDLBP, HGD, HNF4A, HP, HPD, HPN, HPR, HPX, HSD17B6, ICAM1, INHBC, ITIH1, ITIH2, ITIH3, ITIH4, ITPR2, KHNYN, KIAA1671, KNG1, LAD1, LRP5,
MAT1A, MBL2, MLXIPL, MOV10, MST1, MST1P2, MTND4P20, MYO7A, NPC1, NPLOC4, NR1H4, NR1I2, NR5A1, ORM1, ORM2, OSBP, OSGIN1, OTC, PAH, PC, PCK2, PFKFB3, PLD1, PLG, PON1,
POR, PROC, PRODH2, RAB17, RBP4, RP4-608O15.3, RRBP1, SAA4, SCARB1, SEC16A, SEC16B, SELENOP, SEMA4G, SERPINA1, SERPINA10, SERPINA11, SERPINA4, SERPINA5, SERPINA7, SERPINC1, SERPIND1, SERPINF1, SERPINF2, SHMT1, SLC22A1,
SLC22A7, SLC23A2, SLC2A2, SLC38A3, SLC39A14, SLCO1B1, SPSB1, SRC, SULT2A1, TBC1D8, TDO2, TF, TJP2, TMEM63B, TMPRSS6, TRIP12, TSKU, UBR4, UGT1A4, UGT2B10, UGT2B4, UGT2B7, VTN, ZC3H12A, ZFYVE26

Set: Holocarboxylase synthetase deficiency
